# TIG3TD

Organism: Homo sapiens
Source: Harmonizome dataset CCLE Cell Line Gene Expression Profiles
Set type: cell line
Association: gene-cell line associations by differential expression of gene across cell lines
Measurement: gene expression by microarray

cell line derived from lung (Cancer Cell Line Encyclopedia)

High expression (296):
SLC6A7, NXNL1, ZC3H7B, TBX5, P3H3, PRRX2, PRR34, TRAPPC5, OST4, EMILIN1, SKI, MXD4, SEC22B, BDNF, SNX17, QSOX1, ACTL7B, LOC729164, FOXF2, IFI27L2, ZNF469, FST, FKBP10, PCOLCE, ARHGEF17,
NKPD1, OMP, LMAN1L, TCF21, LYZL4, GNA11, GALNT15, LTBP1, ACO1, NAGK, ACTG1, SPEG, BNC2, HDGFL2, ZNF503, MRPL28, MAP4, FZD7, NIBAN2, SLC9A5, NOVA2, CNTN3, GPR45, CIITA, SCN7A,
XPO6, GPR135, SFRP1, FBN2, NFATC4, TMED1, EPO, RNF215, PMM1, MEG3, VPS9D1, BDNF-AS, ARID5B, YWHAH, ABHD16B, NPTX1, DCN, LLGL1, STIMATE, SLC39A7, AP3D1, ZDHHC8, SERPINH1, PDGFRB, CHRM2,
TMSB10, RBFOX2, AZGP1P1, BRK1, PIAS4, SEC13, CHRNG, H1-1, COL6A3, FOXL1, LOC100505878, EXD3, TUB, SMIM43, CD248, CHIT1, MAP7D1, GRIN1, PSKH1, TEX44, CTIF, TNS2, CSDC2, CCNP, KCNK16,
OR1G1, TSPO, BARHL1, TWF2, KRT83, GOLGA3, TRHDE, YIPF2, MRPL43, MATN4, ARL6IP4, ANKRD11, BCAR1, KCTD17, NEUROG1, BDKRB1, PEAR1, GDF5, MDGA1, LMO4, FZD2, EVA1B, KCTD10, HCG9, TMEM174,
SPPL2C, SLC4A9, FAM99B, LYPD1, TPM2, NEXN-AS1, TOMM22, ACTRT2, LDB2, GLT8D2, GUCA1A, SEMA6C, H1-7, ULBP3, TRPV5, DZIP1L, PLCB3, AMER1, SHC3, ADAD2, MIR100HG, CTDSP2, BPIFA3, NACC1, BPIFB2,
PCDH18, PDLIM2, APCDD1L, TMEM190, PLAC9, ZNF205, FBXL9P, ASB6, CLEC14A, TRBV7-8, TAMALIN, UACA, B4GALT2, ABCC1, SVEP1, VSX1, GPSM1, KANK2, WNT2, SLC61A1, NISCH, LOC100505978, CARMN, ACTG2, PCDHA5,
STGC3, PDGFRA, PDE5A, MAGED2, OR10H2, MYH13, RHOT2, OVOL3, ZBTB47, LZTS1, COPG1, HPR, UBE2J2, ZNF414, C9orf50, APBB1, REST, ADGRA1, TNFRSF10D, PIANP, PEAK1, AHNAK, MGC24103, WDR6, GJC2,
PTGER2, RRAGA, LURAP1, IGHV4-34, PPP1R12C, CNN2, PKDCC, GLTPD2, UBQLNL, SAXO1, GLI2, SRP14, TMEM175, PALLD, TSGA10IP, MRC2, ACVRL1, PLIN3, IGFBP5, KCNG2, HYAL2, ANGPTL3, LOC100133039, PRM2, TMEM120B,
SDC3, CASP16P, UBFD1, TRPA1, FAM47B, KCNH3, S1PR2, FBLIM1, CTDNEP1, FOXF1, PSMB5, TMEM25, GPT, NOS2, CDC42EP3, GZMM, TBX20, CEND1, ANKRD24, COTL1, PLCH2, WTIP, BABAM1, TRIM61, C1orf122,
NACAD, TCF25, MFAP4, CPLANE2, LOC645188, POLR2L, COL16A1, CACNG1, SNTB2, LPAR1, PDE7B, MICOS13, EVA1A, CHADL, TIMM22, MAGED1, DRP2, DCDC2B, ARHGAP22, C22orf23, GABRQ, SLC5A8, TTTY5, SIX1, SPATA3,
PXDN, PLEKHO2, GAS6, NTMT1, MT4, PROK1, SENP3, ATP7A, ASMTL-AS1, LRRC17, DLG4, MGAT1, MIDN, COL20A1, PTN, NLGN2, GNB3, GNLY, OLFML3, RGMB, LOC389332

Low expression (303):
ZC3H13, OLFM4, IL1RAPL2, LOC401068, PTH2R, TIPARP-AS1, ZNRF2, GCM1, LOC100506473, LRRC8B, ARRB2, LOC113230, AMDHD1, LOC440434, ZNF385A, DDX42, RARB, LGSN, LOC441666, METTL21EP, LRRC4C, SAXO4, PARS2, C20orf202, SPATA8,
CFAP418, CDH17, FZD5, CXCL10, MMP9, ASXL2, ADGRG2, BLNK, MEIG1, KRT6A, ADGRG4, FBXL14, BPIFB6, ZC3H8, PIGX, ZBBX, TMEM209, FCGR3B, KRTAP4-1, DBIL5P2, IL36B, KBTBD2, LRRC72, TAF4B, ISX,
P2RX6, TRMT2B, CFLAR-AS1, TAS2R4, FSCN3, SPRR2A, CCDC54, ADAM21, FAM222B, KRTAP9-9, TCN1, TAFA4, MNX1, MYCL, PRCD, LOC646762, ERMN, REM2, UVRAG-DT, VAC14, FPR3, C1orf56, TRAV9-2, LOC692247, WBP11,
SCARA5, PTGDR, EFHC2, LINC01618, BLTP3A, KRT12, SRFBP1, ZNF572, STEEP1, GYPB, TIGD3, CHRNA5, SSMEM1, LYSMD1, INHBC, MANEAL, GPR174, CXCL13, ZNF652, KRT1, CA13, LRRC52, GCH1, ZIC4, AFDN-DT,
ADIPOR1, UBXN11, MS4A6E, TEX15, COL6A5, PIK3CB, RFPL2, SIGLEC6, C3orf80, GMNC, ZNF138, CHODL, RBL2, ATP6V0D2, CHD7, GDPD2, GAPT, ANAPC10, GATAD2B, LRRC55, FLJ32790, ATP13A4, CCDC191, PAK4, TMPRSS12,
AP1AR, ELAVL4, ATP10B, ELAVL2, MUC15, TRHR, MRS2, MDH1B, ADH1A, LRRCC1, ERCC6L2, FMO2, TTBK1, GPR3, TBX22, BRAF, DEFB127, SEC23B, EPHA7, R3HCC1L, MAGEB2, OR8G1, ST6GALNAC2, HLA-DPB1, LOC286177,
ACVR1C, STAG3, OR2L13, ZNF257, PRICKLE3, NKAPP1, ESYT3, DARS2, RAB3IP, SKAP1, CNOT1, KRTAP2-4, NPY5R, LYPLA1, CREG1, SYCP3, ARC, HYAL6P, CNR2, ATP12A, RBL1, SERPINA2, SDHC, DKFZP586I1420, PDZD9,
MTMR7, OR1C1, PLAGL2, FMO4, DNAJB8-AS1, SMPX, ZNF417, THEM6, LOC285423, IL18RAP, METTL8, EFCAB5, GART, ZNF587B, LOC441601, TAS2R40, MYOT, C2CD4A, SNHG6, LAIR2, PPIL1, CYRIB, LOC400620, PRXL2A, TTI1,
SAMD15, REG3G, SF3B4, PABPC3, CNFN, LOC100506122, MST1L, MISO1, KCNS1, IGSF3, PPT1, EXOC3L2, SCGB1D2, TIMCC, ZNF317, PLPPR1, ENTPD5, PRMT3, PAXX, KRTAP4-11, SLC25A40, SPINK5, ASTN1, CYSLTR2, IQCH,
CYP3A5, ABHD3, SOX30, TRAV13-1, TPD52, FOXA2, CD200, MAGEE2, UNC5CL, EFNA3, ZPBP2, TMEM213, BMP8B, CDC20B, DCLK1, TEDDM1, CFHR5, STRN4, PPA1, STMN4, NUP160, LOC400654, ZNF41, C6, FHIT,
SPRR2G, DAOA-AS1, L2HGDH, PIK3AP1, THAP9, SPARCL1, ARHGEF26, USP5, NCOA2, LOC643072, OR7A5, CBFA2T2, LRRC37A5P, CSMD3, LCT, BUB1, ARHGEF3, RNF19B, ZNF354A, GRIK4, TMIE, VAMP2, PLA2G3, CWC22, P2RY1,
LINC01148, LOC284578, PLK1, SLITRK1, ZNF101, PET117, RGS7BP, MAP3K9, OR2K2, ADGRF2P, HES1, MRPL48, RPS6KA5, KCNK17, LOC100506207, ANKRD49, KLHL32, SLC16A10, GARIN3, LOC100505666, PRIMA1, UBXN2B, ATL2, CD52, YTHDF3,
CDC42SE1, OR1A2, CYP4F12
